Organism: Homo sapiens
Source: miEAA, miRTarBase mature

microRNAs (92):
hsa-miR-1224-3p, hsa-miR-1228-3p, hsa-miR-1245a, hsa-miR-125a-3p, hsa-miR-1260a, hsa-miR-1260b, hsa-miR-1281, hsa-miR-1305, hsa-miR-142-3p, hsa-miR-148b-3p, hsa-miR-153-5p, hsa-miR-155-5p, hsa-miR-181a-5p, hsa-miR-197-3p, hsa-miR-1976, hsa-miR-204-5p, hsa-miR-211-5p, hsa-miR-212-5p, hsa-miR-2276-5p, hsa-miR-2355-5p, hsa-miR-23b-3p, hsa-miR-3155a, hsa-miR-3155b, hsa-miR-3170, hsa-miR-3183,
hsa-miR-3189-5p, hsa-miR-324-3p, hsa-miR-3671, hsa-miR-378a-5p, hsa-miR-378g, hsa-miR-383-5p, hsa-miR-3934-5p, hsa-miR-4279, hsa-miR-4287, hsa-miR-4437, hsa-miR-4438, hsa-miR-4469, hsa-miR-4485-5p, hsa-miR-4674, hsa-miR-4685-3p, hsa-miR-4701-5p, hsa-miR-4716-5p, hsa-miR-4722-3p, hsa-miR-4723-3p, hsa-miR-4757-5p, hsa-miR-4772-5p, hsa-miR-484, hsa-miR-498-5p, hsa-miR-532-3p, hsa-miR-548a-3p,
hsa-miR-548ar-3p, hsa-miR-548az-3p, hsa-miR-548e-3p, hsa-miR-548f-3p, hsa-miR-5571-3p, hsa-miR-5582-3p, hsa-miR-570-3p, hsa-miR-607, hsa-miR-640, hsa-miR-642a-5p, hsa-miR-6513-3p, hsa-miR-6727-3p, hsa-miR-6742-3p, hsa-miR-6744-3p, hsa-miR-6747-3p, hsa-miR-6749-3p, hsa-miR-6765-3p, hsa-miR-6769b-3p, hsa-miR-6778-3p, hsa-miR-6790-3p, hsa-miR-6791-3p, hsa-miR-6807-5p, hsa-miR-6813-3p, hsa-miR-6821-3p, hsa-miR-6829-3p,
hsa-miR-6832-3p, hsa-miR-6845-3p, hsa-miR-6852-5p, hsa-miR-6855-5p, hsa-miR-6867-3p, hsa-miR-6878-3p, hsa-miR-6884-3p, hsa-miR-6890-5p, hsa-miR-6892-3p, hsa-miR-7110-3p, hsa-miR-7113-3p, hsa-miR-7151-3p, hsa-miR-7151-5p, hsa-miR-764, hsa-miR-8079, hsa-miR-874-5p, hsa-miR-939-3p

microRNA set: CLUAP1
